PMC7961896 F1
Homo sapiens, Enrichr library PFOCR Pathways 2023

Study: PMC7961896
Set type: genes read from a pathway figure of a published paper
Resource: https://pfocr.wikipathways.org/

Genes (21):
- ATF2 (activating transcription factor 2)
- BMP7 (bone morphogenetic protein 7)
- BNIP3 (BCL2 interacting protein 3)
- DACH2 (dachshund family transcription factor 2)
- ELF2 (E74 like ETS transcription factor 2)
- GDF11 (growth differentiation factor 11)
- IGF1 (insulin like growth factor 1)
- IGF1R (insulin like growth factor 1 receptor)
- MAF (MAF bZIP transcription factor)
- MTOR (mechanistic target of rapamycin kinase)
- NLK (nemo like kinase)
- PTEN (phosphatase and tensin homolog)
- RHEB (Ras homolog, mTORC1 binding)
- RICTOR (RPTOR independent companion of MTOR complex 2)
- SMAD1 (SMAD family member 1)
- SMAD2 (SMAD family member 2)
- SMAD3 (SMAD family member 3)
- SMAD4 (SMAD family member 4)
- SMAD6 (SMAD family member 6)
- TRAF2 (TNF receptor associated factor 2)
- TSC2 (TSC complex subunit 2)
